Organism: Saccharomyces cerevisiae
Source: YeastCyc, ConsensusPathDB

Genes (2):
- SNZ1 (pyridoxine biosynthesis protein SNZ1)
- SNO1 (putative pyridoxal 5'-phosphate synthase)

Pathway: pyridoxal 5,-phosphate biosynthesis II
